Gene list: Glomerulonephritis, IGA
Species: Homo sapiens
Database: Harmonizome dataset HuGE Navigator Gene-Phenotype Associations
Set type: phenotype
Association: gene-phenotype associations by automated GWAS curation
Measurement: genetic association by text-mining

Genes (193):
ABCA1, ACE, ACSM3, ACTN4, ADD1, ADD2, ADH1B, ADIPOQ, ADRB2, ADRB3, AGER, AGT, AGTR1, AGTR2, AKR1B1, APOE, APOL1, B4GALNT2, BDKRB1, BDKRB2, BDNF, BLK, C1GALT1, C1GALT1C1, C5,
CARD9, CCL2, CCL3, CCL5, CCL7, CCR2, CCR5, CCR7, CD14, CD300LG, CETP, CFH, CFI, CHGA, CMA1, CR2, CTLA4, CX3CR1, CYBA, CYP11B2, CYP2C9, CYP2J2, CYP3A4, DDR1, DEFA10P,
DRD2, EDN1, EDNRA, ENAH, ENPEP, ENPP1, EPHX2, ESR1, F12, FAS, FCAR, FCER1A, FCGR2A, FCGR2B, FCGR3A, FCGR3B, FCRLB, FGA, FGB, GCLM, GCM1, GJA4, GNB3, GP1BA, GP6,
GRN, GYS1, HFE, HLA-B, HLA-DQB1, HLA-DRA, HLA-DRB1, HMOX1, HNF1B, HTR2A, ICAM1, IFNG, IGF1, IGF1R, IGHMBP2, IL10, IL13, IL18, IL1A, IL1B, IL1R1, IL1RN, IL21, IL22RA1, IL23R,
IL4, IL4R, IL5RA, IL6, IRF5, IRS1, ITGA2, ITGA2B, ITGA3, ITGB2, ITGB3, KL, LIPC, LPL, LRP1, LTA, LTBR, LTF, MBL2, MBP, MEFV, MMP12, MMP7, MMP9, MOK,
MPDU1, MPO, MTHFR, MTMR3, MTPAP, MTR, MTTP, MUC20, MYH9, NEU1, NGF, NGFR, NOS3, NPHS1, NPHS2, NPNT, NPPA, NTRK1, NTRK2, NTRK3, PDE5A, PDGFB, PIGR, PON1, PPARA,
PPARG, PPARGC1A, PXK, RETN, SCGB1A1, SELE, SELL, SELP, SERPINB7, SERPINE1, SLC2A1, SOD2, ST6GALNAC2, STAT1, STAT4, TBX21, TFRC, TGFB1, THBD, THBS4, TLR1, TLR10, TLR2, TLR4, TLR9,
TNF, TNFAIP1, TNFRSF11B, TNFRSF6B, TNFSF13, TNR, TPO, TRA, TRAC, TRAF1, TRDN, TRPC3, UBE2L3, UCP1, UCP2, VAV3, VEGFA, VWF
